# ventricular septum development

Organism: Macaca mulatta
Source: Gene Ontology annotations
Aspect: biological process
Evidence codes: IEA electronic annotation

The progression of the ventricular septum over time from its formation to the mature structure.

Genes annotated directly: involved in, IEA (8):
- TBX5 (T-box transcription factor 5)
- WNT5A (Wnt family member 5A)
- GJA5 (gap junction protein alpha 5)
- HES1 (hes family bHLH transcription factor 1)
- STRA6 (signaling receptor and transporter of retinol STRA6)
- WNT11 (Wnt family member 11)
- GATA3 (GATA binding protein 3)
- GATA4 (GATA binding protein 4)

Further genes annotated to more specific terms (25):
SOX4, BMPR1A, TGFB2, TGFBR1, ACVR1, SOX11, SLIT2, ZFPM2, RBPJ, NKX2-5, HEY2, ZFPM1, ADAMTS19, ID2, APLNR, PROX1, CITED2, BMPR2, SLIT3, BMP4, NOG, HEYL, NOTCH1, TGFBR2, SMAD7

Identifier: GO:0003281
Synonyms: interventricular septum development
Parent terms: is a cardiac septum development; part of cardiac ventricle development
Child terms with annotated genes: ventricular septum morphogenesis (26)
